cholesterol binding
Bos taurus, Gene Ontology annotations

Binding to cholesterol (cholest-5-en-3-beta-ol); the principal sterol of vertebrates and the precursor of many steroids, including bile acids and steroid hormones.

Identifier: GO:0015485
Parent terms: is a sterol binding; is a alcohol binding
Aspect: molecular function
Evidence codes: IBA biological aspect of ancestor; IDA direct assay; IEA electronic annotation; ISS sequence or structural similarity

Genes annotated directly (10):
- STING1 (stimulator of interferon response cGAMP interactor 1): enables, IEA; ISS
- STAR (steroidogenic acute regulatory protein): enables, IEA; IBA
- OSBPL8 (oxysterol binding protein like 8): enables, IBA
- CD81 (CD81 molecule): enables, ISS
- NPC2 (NPC intracellular cholesterol transporter 2): enables, IEA; IBA
- VDAC2 (voltage dependent anion channel 2): enables, ISS; IEA
- TMEM97 (transmembrane protein 97): enables, IDA PMID:34880501
- NFE2L1 (NFE2 like bZIP transcription factor 1): enables, ISS PMID:29149604
- PMP2 (peripheral myelin protein 2): enables, ISS; IEA
- APOD (apolipoprotein D): enables, IBA; ISS

Genes annotated directly: enables, IEA (16):
- A0AAA9SJ06
- APOA1 (apolipoprotein A1)
- APOA2 (apolipoprotein A2)
- FABP1 (fatty acid binding protein 1)
- GRAMD1C (GRAM domain containing 1C)
- NINJ2 (ninjurin 2)
- OSBPL5 (oxysterol binding protein like 5)
- PTCH1 (patched 1)
- SCARB2 (scavenger receptor class B member 2)
- SIDT1 (SID1 transmembrane family member 1)
- SLC38A9 (solute carrier family 38 member 9)
- SMO (smoothened, frizzled class receptor)
- STARD3NL (STARD3 N-terminal like)
- STARD4 (StAR related lipid transfer domain containing 4)
- SYP (synaptophysin)
- TCAP (titin-cap)

Genes annotated directly: enables, IBA; IEA (8):
OSBPL3, OSBPL2, LOC132345653, ERLIN1, OSBPL7, OSBPL10, SOAT2, STARD5
